Organism: Xenopus tropicalis
Source: Alliance of Genome Resources disease annotations
Evidence codes: IEA electronic annotation

Associated genes (7):
- gnao1 (G protein subunit alpha o1): implicated via orthology, IEA based on GPA1 (Sce)
- gnai3 (G protein subunit alpha i3): implicated via orthology, IEA based on GPA1 (Sce)
- gnaz (guanine nucleotide binding protein (G protein), alpha z polypeptide): implicated via orthology, IEA based on GPA1 (Sce)
- gnat1 (guanine nucleotide binding protein (G protein), alpha transducing activity polypeptide 1): implicated via orthology, IEA based on GPA1 (Sce)
- gnai1 (guanine nucleotide binding protein (G protein), alpha inhibiting activity polypeptide 1): implicated via orthology, IEA based on GPA1 (Sce)
- gnai2 (guanine nucleotide binding protein (G protein), alpha inhibiting activity polypeptide 2): implicated via orthology, IEA based on GPA1 (Sce)
- gnat2 (guanine nucleotide binding protein (G protein), alpha transducing activity polypeptide 2): implicated via orthology, IEA based on GPA1 (Sce)

Disease: McCune Albright syndrome
A syndrome that is characterized by polyostotic fibrous dysplasia, precocious puberty, and café-au-lait spots and has material basis in spontaneous post zygotic missense mutation at ARG201 or Gln227 of the GNAS gene during embryogenesis.
Identifier: DOID:1858
Synonyms: Albright's disease; Albright's disease of bone; Albright's syndrome; Albright's syndrome with precocious puberty; Albright-Mccune-Sternberg syndrome; Albright-Sternberg syndrome
Parent terms: is a autosomal genetic disease; is a syndrome; is a Fibrous Dysplasia of Bone
